MP_IMPAIRED_LEUKOCYTE_MIGRATION
Mus musculus, MSigDB 2026.2.Mm, Mammalian Phenotype Ontology

impaired ability of blood leukocytes to move within or between different tissues and organs of the body by binding to high endothelial venules (HEV), then tethering and rolling along the luminal aspects of HEV

Exact source: MP:0020212

Members (35):
Aoc3 B4gat1 Bmal1 Ccr2 Ccr6 Ccr7 Cd22 Cd44 Cd82 Chst4 Cxcl13 F2rl1 F3 Fas Fut4 Galnt1 Gcnt1 Gmfg Gpr15lg Itgam Itgb7 Mospd2 Msn Mtor Myo1g
Plgrkt Ppp1r18 Rab13 Sell Selp Selplg Slc35c1 St3gal6 Tmem102 Tmem268
